positive regulation of dendritic cell antigen processing and presentation
Macaca mulatta, Gene Ontology annotations

Any process that activates or increases the frequency, rate, or extent of dendritic cell antigen processing and presentation.

Identifier: GO:0002606
Synonyms: up regulation of dendritic cell antigen processing and presentation; up-regulation of dendritic cell antigen processing and presentation; upregulation of dendritic cell antigen processing and presentation
Parent terms: is a positive regulation of antigen processing and presentation; is a regulation of dendritic cell antigen processing and presentation
Regulates: positively regulates dendritic cell antigen processing and presentation
Aspect: biological process
Evidence codes: IEA electronic annotation

Genes annotated directly (3):
- NOD1 (nucleotide binding oligomerization domain containing 1): involved in, IEA
- CCR7 (C-C motif chemokine receptor 7): involved in, IEA
- CD74 (CD74 molecule): involved in, IEA
